Organism: Homo sapiens
Source: miEAA, NPInter mature

microRNAs (102):
- hsa-miR-103a-2-5p
- hsa-miR-106a-3p
- hsa-miR-10b-3p
- hsa-miR-1264
- hsa-miR-1283
- hsa-miR-1306-3p
- hsa-miR-132-3p
- hsa-miR-135a-3p
- hsa-miR-140-3p
- hsa-miR-141-3p
- hsa-miR-142-3p
- hsa-miR-143-3p
- hsa-miR-146a-3p
- hsa-miR-146b-5p
- hsa-miR-152-3p
- hsa-miR-154-3p
- hsa-miR-182-3p
- hsa-miR-186-3p
- hsa-miR-190a-5p
- hsa-miR-190b-5p
- hsa-miR-198
- hsa-miR-199a-5p
- hsa-miR-199b-5p
- hsa-miR-200a-5p
- hsa-miR-202-3p
- hsa-miR-204-3p
- hsa-miR-204-5p
- hsa-miR-205-5p
- hsa-miR-20b-3p
- hsa-miR-21-3p
- hsa-miR-211-3p
- hsa-miR-211-5p
- hsa-miR-212-3p
- hsa-miR-214-5p
- hsa-miR-216b-5p
- hsa-miR-217-5p
- hsa-miR-218-1-3p
- hsa-miR-224-5p
- hsa-miR-25-3p
- hsa-miR-300
- hsa-miR-302a-3p
- hsa-miR-302b-3p
- hsa-miR-302d-3p
- hsa-miR-3065-3p
- hsa-miR-3123
- hsa-miR-3148
- hsa-miR-3184-3p
- hsa-miR-326
- hsa-miR-330-3p
- hsa-miR-33a-3p
- hsa-miR-3529-5p
- hsa-miR-363-5p
- hsa-miR-365a-3p
- hsa-miR-365b-3p
- hsa-miR-367-3p
- hsa-miR-370-3p
- hsa-miR-372-3p
- hsa-miR-374c-5p
- hsa-miR-376a-3p
- hsa-miR-376b-3p
- hsa-miR-376c-3p
- hsa-miR-377-3p
- hsa-miR-379-3p
- hsa-miR-381-3p
- hsa-miR-384
- hsa-miR-409-5p
- hsa-miR-423-5p
- hsa-miR-4307
- hsa-miR-452-3p
- hsa-miR-455-3p
- hsa-miR-4644
- hsa-miR-4676-3p
- hsa-miR-4770
- hsa-miR-485-3p
- hsa-miR-486-3p
- hsa-miR-491-3p
- hsa-miR-495-3p
- hsa-miR-514a-3p
- hsa-miR-514b-3p
- hsa-miR-520b-3p
- hsa-miR-520c-3p
- hsa-miR-520f-3p
- hsa-miR-524-3p
- hsa-miR-532-3p
- hsa-miR-543
- hsa-miR-548c-3p
- hsa-miR-551b-3p
- hsa-miR-5590-3p
- hsa-miR-568
- hsa-miR-5688
- hsa-miR-582-3p
- hsa-miR-586
- hsa-miR-590-3p
- hsa-miR-6088
- hsa-miR-613
- hsa-miR-6835-3p
- hsa-miR-6866-3p
- hsa-miR-877-3p
- hsa-miR-892c-3p
- hsa-miR-9-3p
- hsa-miR-92a-1-5p
- hsa-miR-92b-3p

microRNA set: C4orf46
